Organism: Homo sapiens
Source: DSigDB
Evidence: ChEMBL activity

Targets (2):
- EHMT2 (euchromatic histone lysine methyltransferase 2): Potency 19952.6 nM
- HIF1A (hypoxia inducible factor 1 subunit alpha): Potency 1584.9 nM

Compound: D-cycloserine
